CYP2F1 (Homo sapiens): relations recorded in MSigDB transcription factor motif sets

CYP2F1 has its expression controlled by CRX; PITX2; REPIN1; TCF12.